Gene set: Molluscum contagiosum virus subtype 1 MC059L (gene: MC059L)
Species: Homo sapiens
Database: Enrichr library Virus-Host PPI P-HIPSTer 2020
Set type: human proteins that interact, or are predicted to interact, with a virus or viral protein
Resource: http://phipster.org/

Genes (17):
ARHGEF4 BAG3 DIAPH1 ENAH EVL EZR FASLG FMNL1 FN1 GRB2 SRC SRPK2 STAT1 STAT3 SUMO2 VCAM1 WASF1
